# Galloway-Mowat syndrome 9

Organism: Rattus norvegicus
Source: Alliance of Genome Resources disease annotations
Evidence codes: IEA electronic annotation

A Galloway-Mowat syndrome characterized by onset of nephrotic syndrome with proteinuria in infancy or early childhood that has material basis in homozygous mutation in the GON7 gene on chromosome 14q32.

Associated genes (1):
- Gon7 (GON7 subunit of KEOPS complex): implicated via orthology, IEA based on GON7 (Hsa)

Identifier: DOID:0061292
Synonyms: GAMOS9
Parent terms: is a autosomal recessive disease; is a Galloway-Mowat syndrome
